Organism: Homo sapiens
Source: Probes & Drugs

Targets (5):
- CYP3A4 (cytochrome P450 family 3 subfamily A member 4): biochemical pActivity 5.3
- CYP2C9 (cytochrome P450 family 2 subfamily C member 9): biochemical pActivity 5.3
- PDGFRB (platelet derived growth factor receptor beta): cellular pActivity 7.24
- KDR (kinase insert domain receptor): cellular pActivity 6.62
- EPHB4 (EPH receptor B4): biochemical pActivity 8.89; cellular pActivity 8.05

Compound: AZ12672857
